fructose-1,6-bisphosphatase deficiency
Caenorhabditis elegans, Alliance of Genome Resources disease annotations

A carbohydrate metabolic disorder that has material basis in a deficiency of fructose-1,6-bisphosphatase resulting in hypoglycemia and metabolic acidosis on fasting due to insufficient fructose bisphosphatase for gluconeogenesis.

Identifier: DOID:5204
Synonyms: autosomal recessive fructose 1,6-diphosphatase deficiency; Baker-Winegrad disease; FBP1D; fructose-1,6-bisphosphatase deficiencies; fructose-1,6-diphosphatase deficiencies; fructose-1,6-diphosphatase deficiency
Parent terms: is a carbohydrate metabolic disorder; is a Fructose Metabolism, Inborn Errors
Evidence codes: IEA electronic annotation

Associated genes (1):
- fbp-1 (Fructose-1,6-bisphosphatase isozyme 2): implicated via orthology, IEA based on FBP1 (Hsa)
